GO term: pre-mRNA catabolic process
Species: Homo sapiens
Database: Gene Ontology annotations
Description: The chemical reactions and pathways resulting in the breakdown of the unspliced pre-mRNA (pre-messenger RNA).
Identifier: GO:1990261
Synonyms: pre-mRNA decay; unspliced RNA decay
Parent terms: is a RNA catabolic process
Aspect: biological process
Evidence codes: IMP mutant phenotype; NAS non-traceable author statement

Genes annotated directly (6):
- ZNF598 (zinc finger protein 598, E3 ubiquitin ligase): involved in, NAS PMID:33053355
- DDX6 (DEAD-box helicase 6): involved in, NAS PMID:33053355
- GIGYF1 (GRB10 interacting GYF protein 1): involved in, NAS PMID:33053355
- GIGYF2 (GRB10 interacting GYF protein 2): involved in, NAS PMID:33053355
- EIF4E2 (eukaryotic translation initiation factor 4E family member 2): involved in, NAS PMID:33053355
- ZPR1 (ZPR1 zinc finger): involved in, IMP PMID:11283611

Complexes and other annotated entities (4):
- 4EHP-GIGYF1 co-translational mRNA decay complex, DDX6 variant: involved in, NAS PMID:33053355
- 4EHP-GIGYF1 co-translational mRNA decay complex, ZNF598 variant: involved in, NAS PMID:33053355
- 4EHP-GIGYF2 co-translational mRNA decay complex, DDX6 variant: involved in, NAS PMID:33053355
- 4EHP-GIGYF2 co-translational mRNA decay complex, ZNF598 variant: involved in, NAS PMID:33053355
